# negative regulation of cell adhesion mediated by integrin

Organism: Homo sapiens
Source: Harmonizome dataset GO Biological Process Annotations
Set type: biological process
Association: gene-biological process associations from curated gene annotations
Measurement: association by literature curation

Any process that stops, prevents, or reduces the frequency, rate, or extent of cell adhesion mediated by integrin. (Gene Ontology, GO_0033629)

Genes (8):
- ACER2 (alkaline ceramidase 2)
- CYP1B1 (cytochrome P450 family 1 subfamily B member 1)
- HRG (histidine rich glycoprotein)
- MUC1 (mucin 1, cell surface associated)
- PDE3B (phosphodiesterase 3B)
- PTPN11 (protein tyrosine phosphatase non-receptor type 11)
- SERPINE1 (serpin family E member 1)
- SNAI2 (snail family transcriptional repressor 2)

Link: http://amigo.geneontology.org/amigo/term/GO:0033629
